Organism: Rattus norvegicus
Source: Rat Genome Database disease ontology annotations
Evidence codes: ISO sequence orthology

Genes annotated directly (1):
- Gabrg2 (gamma-aminobutyric acid type A receptor subunit gamma 2): ISO from ClinVar PMID:11326275

Disease: Childhood Absence Epilepsy 2
Identifier: DOID:9009061
Synonyms: ECA2
Parent terms: is a familial febrile seizures 8; is a childhood absence epilepsy
